Organism: Homo sapiens
Source: Harmonizome dataset CCLE Cell Line Gene Mutation Profiles
Set type: cell line
Association: gene-cell line associations by mutation of gene in cell line
Measurement: gene mutation by hybrid capture sequencing

Genes (282):
AAK1, ABCA3, ABI1, ACACA, ACACB, ADAM22, ADAM28, ADAMTS2, AFF4, AKAP12, AKAP6, ALPK1, ALS2, ARHGAP29, ARHGEF10, ARHGEF7, ARID1A, ASTN1, ATM, ATR, ATRX, AXIN1, BCL11B, BCR, BIRC5,
BIRC6, BLM, BLNK, BMP4, BMX, BRCC3, BRD3, BTG1, C1QTNF12, CACNB2, CARD14, CASP4, CBFA2T3, CD79B, CDC42BPA, CDH1, CDK11B, CDK3, CDK8, CEP43, CHD1, CHD5, CHIC2, CLTC, CLTCL1,
CNTN6, COL18A1, CPAMD8, CREBBP, CSMD3, CSNK1D, CSNK1G3, CUBN, CXCL12, CYFIP1, DAXX, DDR2, DDX10, DICER1, DIP2C, DLC1, DLL4, DOCK3, EEF2K, EIF2AK4, EML4, EPHA6, EPHB1, ERBB3, ERC1,
ERG, ETV1, EWSR1, FANCA, FANCF, FGFR3, FLI1, FN1, FNBP1, FOXO1, FUS, GAS7, GATA2, GNAQ, GNAS, GRIA3, GRIN2B, GRK4, GUCY2C, GUCY2F, HERC2, HIF1A, HIPK1, HNF1A, HSP90AB1,
HSP90B1, IFNG, IGF1R, IL1RN, ILK, INSR, ITGA10, ITPR2, JAG1, JAG2, KALRN, KAT6A, KAT6B, KDM6A, KDR, KLK7, LAMA1, LEMD1, LIMK2, LRP1, LRP2, LRP6, LRRK1, MAF, MAML3,
MAP2K1, MAP3K1, MAP3K14, MAP3K4, MAP3K5, MAP4K1, MAPK12, MAPK9, MAPKAPK3, MARK1, MAST2, MECOM, MGA, MMP1, MMP8, MMP9, MN1, MOS, MSH3, MSH6, MSI2, MST1R, MUSK, MYH11, MYH9,
MYLK, MYO18B, MYO3A, MYT1, N4BP2, NAV3, NCAM1, NEK1, NEK3, NEK5, NEK9, NF1, NFATC1, NFIA, NGF, NIM1K, NIPBL, NLRP3, NOTCH1, NPAT, NPM1, NPR1, NR1H2, NR3C1, NR4A3,
NRAS, NRK, NSD2, NSD3, NTRK2, NTRK3, NUMA1, OBSCN, OLIG2, OSR1, P4HB, PAK3, PAK5, PAPPA, PAX3, PBX1, PCDH15, PCM1, PDE4DIP, PGR, PINK1, PIP4K2B, PLCG1, PLK3, PRAG1,
PREX2, PRKCE, PRKCI, PRKCQ, PRKDC, PRKG1, PTCH1, PTEN, PTGS2, PTK2B, PTPRT, RAPGEF2, RASA1, RASGRF1, RBM15, RECQL4, RGL1, RGL4, RIPK2, RIPK4, ROCK2, RPGRIP1, RPS6KA5, RPS6KA6, RPS6KB1,
RPS6KB2, RPS6KL1, SACS, SEPTIN5, SETDB1, SIRT1, SMG1, SMURF2, SPEN, SRPK1, SRPK2, STAG3, STARD3, STAT1, STK26, STK31, STKLD1, SUFU, TAF1, TCF3, TCL6, TEC, TENM1, TESK2, TGFB1,
TGFB2, THBS3, TIAM1, TLK1, TLN1, TLR3, TMEM123, TMPO, TNFRSF1A, TNFRSF9, TNK2, TNRC6B, TOPBP1, TP53, TP63, TRIM33, TRIO, TSC2, TTBK1, TTL, TTN, ULK2, URB2, VEGFC, VPS13B,
WNK4, XPO5, ZFYVE9, ZNF276, ZNF423, ZNF521, ZNF608

Set: PF382
